Organism: Homo sapiens
Source: Harmonizome dataset CCLE Cell Line Proteomics
Set type: cell line
Association: gene-cell line associations by differential expression of genes across cell lines
Measurement: protein expression by mass spectrometry

Genes (338):
PZP, GMPR, CDK5RAP2, ARIH2, SPAST, TRANK1, SPATS2L, DTWD2, BICD1, SDCCAG8, CDKN2C, PCDHGB2, KIF21B, ADISSP, WASHC2C, ADI1, ADAM17, DES, CCDC174, DHX38, PFKFB3, PEX13, LRRC42, TMEM245, ASB6,
CNTROB, CIP2A, TTC5, FGFR1, ART4, EXOSC3, APIP, ALDH3B1, CTAGE15, ABHD12, SKA3, SIX4, TIMM23, OSTC, PHF23, MX2, APOL1, SEPTIN7, MMADHC, IMPA1, SLCO3A1, EIF4A2, GET1, PPM1A, NEMF,
DOCK9, CLTB, GAS7, VARS1, TMPO, CLDN3, CREBBP, EVC2, LPCAT1, BIRC2, PSMC3, RAPGEF2, SACM1L, ARCN1, SMC2, TNRC6C, HEATR6, UACA, LENG8, POLR3K, PPP1R12B, GOLGA1, ALG3, RPAP1, TRPC4,
CDK5RAP3, MPLKIP, MYO5C, AP5S1, DDR2, EFNB1, PAAF1, PPM1B, DNMBP, TOMM40, EDRF1, EPB41L2, NUFIP1, DCUN1D2, PEX19, ANKS1A, NFIC, ACTR5, MPHOSPH8, FLCN, COX18, MTMR3, PAK1IP1, ARRDC1, PLIN4,
RIPK4, NADSYN1, BEND3, NOL6, ANK1, RPL7A, BLOC1S2, SYMPK, ARMC9, ELOF1, NOL3, MMP15, AHR, CP, SEMA3C, RAD23A, DENND2B, SGPL1, FRYL, EPS8L3, RBM4B, SPTY2D1, CHCHD3, AARSD1, PTPN13,
DHRS2, GEMIN4, POLR1G, SERBP1, PSMD12, DHX34, SLC6A15, ALDH7A1, VAV2, ZCCHC3, EXOSC7, GBA2, MAPK6, CCDC8, MEGF9, RXYLT1, CFL1, KLHL7, STAT5B, PABIR1, TUFT1, NFE2L2, H1-3, OTULINL, ETFA,
ADNP, ESYT2, YWHAE, APEX1, SMPD3, PIK3CD, G6PC3, GTF2H1, OBI1, FSD1, TXNRD2, RAB6A, LARP1, KMO, DENND11, PLSCR1, IFITM3, INTS15, PHGDH, CCT3, TAF10, BCAR1, GPN1, MFF, NID1,
SPECC1L, NAP1L4, LYPLAL1, ITM2C, DDX39A, SCRIB, EEF1D, RNASEH2C, XYLT2, LMBRD2, CERT1, RPL8, RBBP4, TRIM32, RSBN1L, TPI1, EXTL3, MAP1A, SOS1, URGCP, MLLT10, VPS25, FSCN1, XRN2, AGGF1,
ZC3H7A, TPD52L1, COPB2, DST, ZNF598, NTMT1, ZYX, EHBP1, CCDC117, PLPBP, ANO6, CCDC50, MBNL2, NUBP2, ZHX3, RNF2, CLCN2, TMEM51, DAGLB, IER3IP1, NLE1, FABP5, MTHFD1, ZWILCH, GALNT10,
TP53INP2, UFM1, HLA-DRB1, RPL13A, ZNF362, ARNT, LRRFIP1, RTN4IP1, PABPC1, SHPRH, STMN1, BACE2, PTPN12, SLBP, MRPL57, VPS13C, ZNHIT1, CHD8, CD99L2, CHMP2B, NR5A1, MAX, PPP1R2, DHRS11, IGF2BP2,
MISO1, BTD, POLB, GALNT11, BCAS2, AUH, UBFD1, SAFB2, AKAP11, LTB4R2, CALB2, MACF1, TEAD3, FOXM1, USP30, MYL3, FOXRED2, KDM4A, YTHDF3, ASPH, EMC8, UBIAD1, SLC30A7, ABCB10, KRT10,
PREPL, SPRR3, HNRNPC, PAPSS2, PAXIP1, CEP170, CT45A1, PRRC2C, PELO, THADA, NDUFS3, ACVR1B, DAB2, CLSTN1, RPUSD4, DDX20, RBM3, WDR12, KANSL3, CAPN7, PAPOLG, EIF4B, PRUNE1, NUDT5, ANKIB1,
MNT, EEF2, SDK1, GPC6, DNAAF10, MRPL50, CAMKK2, SRI, IQSEC1, LLGL1, TMA7, TBCK, ACTR1B, FKBP9, ANKRD11, TRAPPC12, POLR1C, MAP3K11, FASN, CAPZB, KDM5C, PKP4, PROCR, PSMA4, IWS1,
ATP2A3, SERPINF1, DDX46, LRIG1, KIAA1671, CLPTM1L, GINS4, SUPT5H, MED31, SIAH2, TK1, SP2, JUND

Gene list: OVCAR4_OVARY
High-Grade Serous Ovarian Cancer cell line (Cancer Cell Line Encyclopedia)
Link: https://depmap.org/portal/cell_line/OVCAR4_OVARY
